Organism: Danio rerio
Source: Gene Ontology annotations
Aspect: molecular function
Evidence codes: IBA biological aspect of ancestor; IEA electronic annotation; ISS sequence or structural similarity

Genes annotated directly (5):
- abhd2a: enables, ISS; IEA
- abhd2b: enables, ISS; IEA
- daglb: enables, IEA; IBA
- lipea: enables, IBA
- lipeb: enables, IBA

Genes annotated directly: enables, IEA (6):
- si:dkey-177p2.18 (si:dkey-177p2.18)
- plb1 (phospholipase B1)
- cel.1
- lpl2a
- cel.2
- pnpla2 (patatin-like phospholipase domain containing 2)

Further genes annotated to more specific terms (2):
- dagla
- lplb

GO term: triacylglycerol lipase activity
Catalysis of the reaction: a triacylglycerol + H2O = a diacylglycerol + a fatty acid + H+.
Identifier: GO:0004806
Synonyms: TAG activity; triglyceride lipase activity
Parent terms: is a lipase activity; is a carboxylic ester hydrolase activity
Child terms with annotated genes: lipoprotein lipase activity (3)
